near
Homo sapiens, Harmonizome dataset GeneRIF Biological Term Annotations

Set type: biological term
Association: gene-biological term associations from literature-supported statements describing functions of genes
Measurement: association by literature curation

Genes (474):
ITGA3, CAPRIN1, CKAP2, CYP17A1, SLC11A1, PTGES, MEF2C, HNRNPK, PLG, MASP1, TMEM163, FAN1, BMP2, VCAN, POU4F1, SPAST, RHD, BNC2, KDM5B, DMRT1, GJB2, FGF5, APP, FUT4, ARL6,
NDST4, CFAP91, GPD1L, HNF1A, SLC22A12, IRS1, SMAD4, RALBP1, SH2B3, CRMP1, FGF1, LBX1, TNNT2, IGF2BP2, GREM1, ICA1, SLC2A10, CXCR3, STK39, MDC1, EPHX2, COL10A1, SLC1A1, LRP5, ADRB2,
BLID, UNC45A, HTR2A, RAPGEF4, DLX1, FOXA1, TOX3, MECP2, IL23R, PKD1, BCL6, JAK2, BHLHE40, NPC1, SLC2A1, DRD3, TTN, RAD50, MIR155, SOD1, COL18A1, SLC6A3, FANCD2, EVC, KCNH2,
FADS1, PITX2, DNMT1, ADAMTS13, ACTN1, TERC, C4B, FPR2, SLC6A2, KITLG, AR, TNFSF15, ESR1, MAPK14, TNFAIP3, SCGB1A1, ADAP2, LPA, CDK6, POR, GALK1, PARP1, EEF1A1, MIR100HG, ATM,
IL3RA, C1QBP, APOC1, IGF1, WASF2, ACADL, TP53, CLPTM1L, PTPN22, SPRY2, GABRA2, POLD3, IL33, RS1, SLC8A1, CASR, SETMAR, MBNL1, CRYAB, GTF2H4, ITGB3, SPP1, KANK1, CFI, C4A,
HCN1, CTSD, CEACAM6, STAT3, NTRK1, HLA-DQB1, CNR1, PMM2, DBI, XRCC5, H19, LIG3, CD33, MGMT, UBTD1, ALOX5AP, SRP72, IL17A, EGR2, TGFBR2, EPB42, ITM2B, HK2, MSX1, DSPP,
DSG2, KRAS, RASSF2, PCNA, NPHS1, ORC2, BEST1, GMIP, DLG1, HLA-A, SALL4, GMFG, ELANE, APOA1, CDC42, HHEX, TNFRSF11A, CYP3A4, ANKH, SH2B1, HP, PTPRD, NOS1AP, WNT4, ENSA,
TERT, TRAPPC8, KCNA5, S100B, UBE2D1, ALPL, ELN, TARDBP, TNFSF11, ATOH7, CLINT1, MPO, ANK3, TRIM32, FGF2, XPA, DLX2, NKX2-5, HLA-DPB1, ADH7, SLC4A1, FFAR1, SOCS3, HMGN2, SNX27,
MAPT, GLCCI1, SUMO3, IGF1R, SRP68, WT1, SIRT3, ARF6, CDKN2A, HSD17B2, PCSK1, LTBP4, NOS2, FKBP1A, CAPN3, CASQ2, F5, PARK7, SIGLEC14, TYMS, HNF4A, HTT, KCNK9, TCOF1, VEGFA,
PTGS2, HHIP, CETP, SLC6A4, CRYGD, ACHE, TMEM18, AKAP9, TMC1, TIMP3, CYP11B2, IL13, EGR1, NFYA, ST14, KCNJ5, CD82, TOM1L2, PTGFR, SHROOM2, MDM2, IL2RB, HOXD10, CLEC4M, CYP11A1,
GRHL3, GBA1, IFNL3, CMTM2, CTNNA3, SOX3, CDKN1A, ADCY5, BDNF, ALOX5, NOTCH1, COL2A1, BRAP, PRSS21, THBS1, CRYAA, TSPAN2, ETM2, FHIT, COMT, NEAT1, ICAM1, IL6, BP33, FOXP3,
SFTPB, HGF, AKR1B1, LRRC32, IGF2, ATPAF2, ABCA4, FXYD2, ADRA1A, NDC80, LIN28B, RUNX2, TMEM26, PLAU, LACRT, FANCI, TCF7L2, IGF2R, SLC11A2, HFE, GLRA1, IL1RN, FCER2, RYR1, CYP2D6,
MARK1, VPS53, GSC, PRL, NET1, TOP1, CALR, GATA1, GJB6, SORCS1, MIF4GD, MBD2, FTO, NUP153, APOE, MTHFR, VEZF1, ATG4A, XRCC3, CSNK1E, PRKCA, SYTL1, PTER, GRIK1, ENPP2,
CCL20, IL10, SRSF1, INSIG2, PIK3CB, DRD2, PDHX, SERPINF2, MAF, IRF6, EGF, PREX1, SREBF1, MRAS, EEF1A2, SLC5A1, ABCG2, BMPR2, POLK, ETS2, FRK, DYNLL1, DDC, FOXE1, GSDMB,
KCNJ11, LMAN2L, HLA-DPA1, ACAT1, ABCC2, CDKN2B-AS1, TFAP2A, CAMK1D, CCNL1, RTEL1, SERPINA13P, TRANK1, CDKN2B, MMP12, ABCC4, ORC1, VAV3, PTH, IL12RB2, CDKAL1, CLOCK, PSEN1, FGG, MVK, HIF1A,
NOTCH3, GGT1, DKK1, FZR1, CEACAM3, ATP2B1, DCC, WDR72, ETS1, POLR2M, HPSE, PAX3, TET1, DRD4, EGFR, BRCA1, LYRM9, LEPR, FBXO30, PEBP1, WWOX, BAK1, CPT1B, DTWD2, CYP2E1,
TRIB2, KCNQ1, HEPH, PER1, UBQLN1, AASTH42, LEKR1, P2RX7, GAN, ANK1, CAPN1, SRPK1, EXOC3L2, EPB41, PLD1, COL1A2, CXCR5, AIF1, CDC123, DNM3, LPL, TRAPPC9, TSC2, CLN3, TNF,
PLCG1, ALOX15, GTF2E2, DDX6, IRF2BP2, PRSS8, COL1A1, CD209, TGFB1, FXN, SOSTDC1, FOXA2, KIAA0319, BRAF, RAG1, SOD2, CA1, SYP, C5AR1, NEGR1, SGO1, CELF6, CACNA1A, CCL2, F2,
TCL1A, AURKA, CD1D, MC4R, ABCA1, LMNA, CASP1, GOLM1, BMP4, KCNA2, EDNRA, NEIL1, TRAPPC2, ALB, HLA-DRB1, MMP2, ITGAV, ACE, MMP1, PDK1, TFRC, MX1, SUMO2, CCR6
